Organism: Homo sapiens
Source: miEAA, miRTarBase mature

microRNAs (58):
- hsa-miR-1-3p
- hsa-miR-125b-2-3p
- hsa-miR-1273h-5p
- hsa-miR-1293
- hsa-miR-149-3p
- hsa-miR-30a-5p
- hsa-miR-30b-3p
- hsa-miR-30b-5p
- hsa-miR-30c-1-3p
- hsa-miR-30c-2-3p
- hsa-miR-30c-5p
- hsa-miR-30d-5p
- hsa-miR-30e-5p
- hsa-miR-3122
- hsa-miR-3165
- hsa-miR-329-3p
- hsa-miR-362-3p
- hsa-miR-363-5p
- hsa-miR-3689a-3p
- hsa-miR-3689b-3p
- hsa-miR-3689c
- hsa-miR-383-3p
- hsa-miR-3913-5p
- hsa-miR-3929
- hsa-miR-3974
- hsa-miR-4457
- hsa-miR-4478
- hsa-miR-4483
- hsa-miR-450a-1-3p
- hsa-miR-4728-5p
- hsa-miR-485-5p
- hsa-miR-513b-5p
- hsa-miR-6134
- hsa-miR-624-3p
- hsa-miR-6513-5p
- hsa-miR-665
- hsa-miR-6745
- hsa-miR-6748-5p
- hsa-miR-6756-5p
- hsa-miR-6766-5p
- hsa-miR-6769a-5p
- hsa-miR-6769b-5p
- hsa-miR-6779-5p
- hsa-miR-6780a-5p
- hsa-miR-6785-5p
- hsa-miR-6788-5p
- hsa-miR-6799-5p
- hsa-miR-6883-5p
- hsa-miR-6884-5p
- hsa-miR-7106-5p
- hsa-miR-7160-5p
- hsa-miR-7162-3p
- hsa-miR-769-5p
- hsa-miR-7854-3p
- hsa-miR-7977
- hsa-miR-8485
- hsa-miR-887-5p
- hsa-miR-92a-3p

microRNA set: FBXO45
